nhr-27 (Nuclear hormone receptor family member nhr-27)
Caenorhabditis elegans, TFLink, small- and large-scale evidence

Targets (1):
pck-2
